# PMC2888474__F2

Organism: Homo sapiens
Source: Harmonizome dataset PFOCR Pathway Figure Associations 2024
Set type: pathway
Association: protein-pathway associations extracted from figures in published literature
Measurement: association by literature curation

Genetic Alterations in Glioblastoma Occur Frequently in 3 Cellular Signaling Pathways (Pathway Figure Optical Character Recognition, )

Genes (14):
NF1, CDKN2A, ERBB2, CDK6, RB1, CCND2, CDK4, MDM4, CDKN2B, PTEN, EGFR, PDGFRA, MDM2, CDKN2C

Study: PMC2888474
Link: https://pfocr.wikipathways.org/figures/PMC2888474__F2.html
